Organism: Homo sapiens
Source: Enrichr library DisGeNET
Set type: genes associated with a disease
Resource: https://www.disgenet.org

Genes (23):
SPG7, MARS2, GLRX5, GAA, MTPAP, PTHLH, PRDX5, POLR3A, PRDM8, PDXP, AFG3L2, CACNA1G, DDHD2, SACS, KIF1C, PLP1, APP, GBA2, PNPLA6, NKX6-2, VAMP1, AAAS, MMADHC

Gene list: Spastic Ataxia
